glucuronyl-galactosyl-proteoglycan 4-alpha-N-acetylglucosaminyltransferase activity
Drosophila melanogaster, Gene Ontology annotations

Catalysis of the reaction: 3-O-(beta-D-GlcA-(1->3)-beta-D-Gal-(1->3)-beta-D-Gal-(1->4)-beta-D-Xyl)-L-seryl-[protein] + UDP-N-acetyl-alpha-D-glucosamine = 3-O-(alpha-D-GlcNAc-(1->4)-beta-D-GlcA-(1->3)-beta-D-Gal-(1->3)-beta-D-Gal-(1->4)-beta-D-Xyl)-L-seryl-[protein] + H+ + UDP.

Identifier: GO:0001888
Parent terms: is a acetylglucosaminyltransferase activity
Aspect: molecular function
Evidence codes: IDA direct assay; IEA electronic annotation; ISS sequence or structural similarity

Genes annotated directly (1):
- botv (brother of tout-velu): enables, IDA PMID:16303756; IEA; ISS
